Organism: Homo sapiens
Source: Harmonizome dataset GDSC Cell Line Gene Expression Profiles
Set type: cell line
Association: gene-cell line associations by differential expression of gene across cell lines
Measurement: gene expression by microarray

High expression (281):
IL9R, CTSW, ELAVL1, RPA1, USP20, PFN1, TRGV5, GNLY, TRAC, PPP6R1, HCFC1, SRRT, MRPL16, LCP2, MVB12B, PTPN7, KRT1, TTF1, HNRNPM, GPR171, SNRPG, SMC1A, BAP1, DIAPH1, TCOF1,
CD6, GRK6, CASP2, LAT, POLA2, IL2RG, SIVA1, ZAP70, PTGDR, HNRNPAB, TRA, SELL, ITM2A, SEMA4D, C9, CXCR3, CD5, PTPRC, IQGAP2, TRGV7, PLPP1, TSPAN7, SIRPG, PSTPIP1, MATK,
SH2D2A, PSD4, CD3D, LIMS2, RETN, CORO1B, PTBP1, SEPTIN6, TNFSF14, CDC25A, SLA, DDX11, ZNF695, ICOS, DFFB, DHX15, TCF7, ZNF44, DPF3, HNRNPL, FEN1, SPN, CABIN1, HNRNPA2B1, SH2D1A,
MCM6, SLC25A20, MRPS34, EFNA2, CEBPE, PTPRCAP, XCL2, KIF22, UBTF, MSH3, MCM5, GVINP1, CEP295, SFXN1, MRPL23, MSN, DOK2, DNAI1, TYMS, RIN3, CD3E, UBASH3A, CD7, LILRB2, RNF125,
NKG7, DDX3X, NCR3, CD3G, CCNA2, LIG1, SLC12A6, CD2, CTCF, LGALS9, RDH8, TESPA1, BRPF1, TACC3, GPR65, PTPN6, HRG, ITK, CRISP1, IKBKE, TECTA, TARDBP, NFATC3, CCAR2, NOL11,
TATDN2, GDF10, SLC9A3, TRAF3IP3, PLCH1, HSPA8, BRCA2, FUS, CD28, MCM10, CBLIF, MAPK4, PRKACB, PTGDR2, RAD54L, PYHIN1, NCOR1, CORO1A, LIME1, RNF167, PVRIG, ZNF443, FLT4, CHD8, ELAC2,
MAZ, BMX, CRTAM, CD244, GRAP2, ZNF423, SFI1, ANKMY1, SNRPA1, NINJ2, AGER, STAU2, BMP2K, ETS1, HNRNPD, PAICS, RUNX1, CCDC15, TAS2R3, GTSE1, DENND2D, NUP210, ARHGAP11A, CD84, RRP1B,
BAZ1B, PRKX, CD96, DNAJC9, SRRM1, GIMAP6, IL2, ARHGEF6, APBA2, FHOD1, INPP4A, CD247, LAIR2, IL32, SOAT2, TAL1, PRPF8, GRK3, SLC22A2, CCL19, DDX19A, UTS2, KCNQ3, KRT2, TRA2B,
MYH11, PRKCQ, NFE2, BIN2, RPIA, STIM1, U2AF2, GPR75, ADSL, TUT1, SKAP1, PYY2, DDX39A, RRM1, ZBTB24, XYLB, IL3, ZZEF1, KCNAB2, EVL, ACTB, H2BC14, LAX1, LCK, WDR82,
MCM7, SH3BP1, DCK, CSK, NCAPH, GJA4, LSM4, SERPINC1, LILRB4, HIVEP3, ZNF671, IGLJ3, CD226, ZBED4, APOBEC3F, SEMA4A, POLD1, UBA7, GIMAP5, IDH2, BID, DUT, PPP2R1B, ELF1, ZNF207,
IFNAR2, PRKACG, PRPF19, RBM14, TFRC, LST1, PPP1R3A, ICAM3, OBP2A, IL17RA, CBFB, R3HDM1, LNPEP, SSNA1, TCL6, ARRB2, DNMT1, NCAPH2, ZNF764, TOX, TRPM2, APOBEC3C, TBX21, ESYT1, HIRIP3,
ARHGEF3, NTN1, NSD2, MYD88, PPIH, CTDP1

Low expression (195):
CYP51A1 MXI1 CDC42EP4 OCRL BRAF GARRE1 HSPBAP1 PIP5K1A BBS10 LLGL2 BACE1 IFNGR2 SPA17 TTC23 TFG FLOT1 WDFY3 HARS2 TP53I3 PCYOX1 PIAS3 NHEJ1 LAMC1 TMEM50B ZFPL1
KDSR SPATA7 FJX1 DLX4 GADD45A CTNNA1 ZMYND8 CTNNBIP1 CLEC4E TSKU CTH BCL2L2 DAD1 PIK3C2A SH3BP4 GTF2IRD1 HOXA5 HSPG2 EVI5 SNAPC2 SLC6A8 NENF PTS CAV1 CITED2
NEUROD4 PLXNB2 ZNF219 SPSB1 SPAG9 DLGAP4 CTSO RHOB B4GALT2 ZBTB38 SERPINB1 GTPBP2 BTD CEBPD PLCD1 YIPF6 ARL4D NFE2L1 TCEAL1 TIMP2 COL9A2 NT5DC3 TRIM13 SMURF1 ANXA2
AKR1C1 CHST3 STK3 VEGFA NKX2-8 FARP2 CREBL2 FKBP9 APPL2 TRIB1 TMEM39A MPZ LMNA DMPK CNTNAP1 HOXC6 KANK2 SHPRH LTBP4 SCRN1 PKNOX2 EPHX1 IL20RA NCALD LRRC15
PFKM TOM1L1 SPATS2 TUBA4B FAM135A F8 SCARB2 YPEL5 IQCE SUN1 ALDH1A3 TGFBR3 CDC42BPA AKAP12 SWAP70 PEX7 LRP6 P4HA2 SETD6 DLX2 TGFB1I1 VPS37B H2AC6 MLF1 APLP2
TEAD1 GPNMB TCEAL4 DYNLT1 PGM3 H4C8 ZNF629 TSC22D2 ADAM9 CLIC4 LTBP2 SLC50A1 CTTN ATP6V0A1 ZFYVE26 PTPRF ADAP2 SAV1 SALL2 HSPA4L SNX13 HEBP2 PCDH11Y TOGARAM1 SUOX
B9D1 CRYM TUBG2 LAPTM4A SOCS5 WWC2 TMEM62 DPY19L4 LITAF TMEM53 DTWD1 ERCC6 MOCS3 KDELR2 DPYSL3 TCEAL9 COL3A1 TRPM4 PHKA1 ERCC2 NCKAP1 PTPN12 NAV2 PLOD3 MDK
VCAN TSPAN15 ARHGEF12 GRHPR PLD2 MECR MDFIC KLF3 CSF2RB BBS1 PCMTD2 FNDC3B ADI1 WHRN SPATS2L H2AC25 PLEKHM2 POLR3F IFI27 GNPDA1

Gene set: MOLT-16
